Organism: Gallus gallus
Source: Gene Ontology annotations
Aspect: molecular function
Evidence codes: IEA electronic annotation

Genes annotated directly (1):
- PLAA: enables, IEA

GO term: phospholipase A2 activator activity
Binds to and increases the activity of the enzyme phospholipase A2.
Identifier: GO:0016005
Parent terms: is a phospholipase activator activity
